autosomal dominant tubulointerstitial kidney disease 6
Xenopus laevis, Alliance of Genome Resources disease annotations

An autosomal dominant tubulointerstitial kidney disease characterized by the onset of slowly progressive chronic renal failure beginning in mid-to-late adulthood that has material basis in heterozygous mutation in the APOA4 gene on chromosome 11q23.

Identifier: DOID:0061121
Synonyms: ADTKD6; APOA4-related disorder
Parent terms: is a autosomal dominant tubulointerstitial kidney disease
Evidence codes: IEA electronic annotation

Associated genes (2):
- apoa4.S (apolipoprotein A4 S homeolog): implicated via orthology, IEA based on APOA4 (Hsa)
- apoa4.L (apolipoprotein A4 L homeolog): implicated via orthology, IEA based on APOA4 (Hsa)
